Disease: asbestosis
Species: Danio rerio
Database: Alliance of Genome Resources disease annotations
Description: A pneumoconiosis caused by inhalation and retention of asbestos fibers.
Identifier: DOID:10320
Synonyms: Asbestoses; Idiopathic Interstitial Pneumonitis - from Asbestos Exposure; Pulmonary Fibrosis - from Asbestos Exposure
Parent terms: is a pneumoconiosis
Evidence codes: IEA electronic annotation

Associated genes (15):
- tnca (tenascin Ca): marker via orthology, IEA based on TNC (Hsa)
- nos2b (nitric oxide synthase 2b, inducible): marker via orthology, IEA based on Nos2 (Rno)
- chia.5 (chitinase, acidic.5): implicated via orthology, IEA based on CHIT1 (Hsa)
- ephx5 (epoxide hydrolase 5): implicated via orthology, IEA based on EPHX1 (Hsa)
- gstm.2 (glutathione S-transferase mu tandem duplicate 2): implicated via orthology, IEA based on GSTM1 (Hsa)
- cyp2y3 (cytochrome P450, family 2, subfamily Y, polypeptide 3): marker via orthology, IEA based on CYP2E1 (Hsa)
- gstm.1 (glutathione S-transferase mu, tandem duplicate 1): implicated via orthology, IEA based on GSTM1 (Hsa)
- nos2a (nitric oxide synthase 2a, inducible): marker via orthology, IEA based on Nos2 (Rno)
- chia.4 (chitinase, acidic.4): implicated via orthology, IEA based on CHIT1 (Hsa)
- chia.2 (chitinase, acidic.2): implicated via orthology, IEA based on CHIT1 (Hsa)
- chia.3 (chitinase, acidic.3): implicated via orthology, IEA based on CHIT1 (Hsa)
- chia.1 (chitinase, acidic.1): implicated via orthology, IEA based on CHIT1 (Hsa)
- si:zfos-411a11.2 (si:zfos-411a11.2): marker via orthology, IEA based on CYP2E1 (Hsa)
- tncb (tenascin Cb): marker via orthology, IEA based on TNC (Hsa)
- ephx1 (epoxide hydrolase 1, microsomal (xenobiotic)): implicated via orthology, IEA based on EPHX1 (Hsa)
